perirhinal-ectorhinal cortex
Mus musculus, Enrichr library Allen Brain Atlas

Set type: genes expressed above or below the brain average in a brain structure
Resource: http://www.brain-map.org/

Up-regulated or higher (301):
A2ml1 Abtb1 Acta1 Acvr1b Adam17 Adamts9 Adcy8 Adgrg2 Ager Akirin1 Aldh1b1 Alg6 Ambra1 Anapc7 Angpt1 Angptl7 Ankrd42 Ap1g1 Apbb1 Arap3 Arfip2 Arhgap19 Arhgap26 Arid4b Arv1
Ascc1 Astl Atg12 Atp13a1 Atp6v1e2 Aurkb Aven Baiap2l2 Barx2 Baz2a Birc2 Bmal1 Bmal2 Bmp8a Bnip1 Bnip3l Bpifb3 Brd7 Bysl C12ORF57 C16ORF92 C20ORF195 C4ORF33 C6ORF141 Cables1
Cand2 Casp4 Casp7 Ccdc138 Ccdc70 Ccdc86 Cd44 Cd6 Cd68 Cdc14a Cdh20 Cdt1 Cdyl Cenph Cfap52 Chek1 Ckap2 Cldn8 Cldn9 Clk1 Colgalt1 Coq4 Crk Crls1 Cryzl1
Cyb561d1 Ahrr Cyp7a1 Cytl1 Dab2ip Dbt Ddx25 Ddx42 Ddx54 Dnaja1 Dnajc21 Dnase2b Dnttip2 Dpy30 Dr1 Drc4 Dusp26 Eci2 Eeig1 Efhd2 Eif2ak4 Erap1 Esrp1 Fadd Fam110d
Fam174a Fam53c Fancg Fbf1 Fbrs Fdft1 Ferd3l Fetub Flywch2 Gdf7 Gimap4 Gimap8 Glis1 Glod4 Gmeb1 Gmpr2 Gng12 Gnl3 Gosr1 Gpd2 Gpkow Gpr61 Grm2 Grm3 Grpr
Gtf2h4 Gtpbp1 H13 Haus2 Hic1 Hif1a Hmgcr Hoxa3 Hoxd8 Hps3 Hsd17b6 Ihh Il1rapl2 Irak1 Irf6 ISY1-RAB43 Kel KIAA1462 Kpna3 L3mbtl3 Lhfpl1 Lhx2 Lima1 Llgl2 Lrit2
Lrrc32 Lrwd1 Lyar Maco1 Man2b1 Mapk14 Marchf4 Mcm7 Mdfic Men1 Mindy4 Mnx1 MORC2 Mthfsd Mybbp1a Myo9b Nap1l3 Ncoa2 Ncoa5 Nfatc4 Nfyb Nme4 Nmur2 Nop56 Nudt14
Os9 Otol1 P2ry6 Patz1 Pawr Pcdhb16 Pcf11 Pcnp Pex11a Phf1 Phgdh Pik3r5 Plaat5 Plaur Plekhm1 Plg Podnl1 Polq Rpa2 Polr1d Polr1h Polr3h Ppan Ppef1 Ppid
Ppp1r10 Ppwd1 Prpf38a Prpf39 Psmg3 Ptcra Ptf1a Ptp4a2 Ptrh2 Ptx3 Rab20 Ralbp1 Ralgapa1 Rbck1 Rbfa Rbm14 Rbm15b Rbm19 Rbm39 Retsat Rgs3 Rhbdf1 Rhbdl3 Riok3 Rpl7l1
Rprd2 Rps27a Rundc3b Rxfp1 S100a9 S1pr3 Sap18 Sarnp Sars2 Satb1 Scn11a Sec16a Sec22a Septin1 Sfrp4 Sfxn3 Sh3gl3 Siglecg Slc14a2 Slc17a5 Slc18a1 Slc1a2 Slc30a4 Slc30a7 Slc35a4
Slc49a4 Snapc5 Snx5 Sp4 Spata24 Spink5 Srms Srp14 Srp54a Ssr4 Stard6 Strc Stub1 Syt13 Taf9 Tbc1d19 Tent2 Terf2ip Tfpt Tgfb3 Timm8b Tmem11 Tmem117 Tmem9 Trpc5
Trps1 Trpv6 Ttc21b Tut1 Txndc15 Ube2q1 Ubiad1 Usp10 Vps37a Wars1 Washc3 Wdr33 Wnt9a Xab2 Yipf3 Yju2 Yme1l1 Zbtb34 Zc3h14 Zcchc7 Zfp366 Zfp524 Zfp652 Zfp655 ZNF43
ZNF648

Down-regulated or lower (300):
Tchp, Antkmt, Rab13, Samhd1, Traf4, Hes3, Rfx6, Atad5, Il36b, Fastkd3, Upk3a, Pax5, Aldh1l1, C8ORF58, Gp1ba, Rnf216, Slc26a5, Itga9, Phex, Wdfy4, Slc9a8, Krcc1, Kirrel2, Cd5l, Inca1,
Syngr4, Otop3, Ugt2a3, Zswim5, Chst2, C1galt1, Batf3, Pdik1l, Axin1, GZMH, Eppin, Dlec1, Izumo1, Teddm1a, Napepld, Adat1, Slc39a12, Flt1, Prss41, Rai1, Slc33a2, Slc28a2, Nlrp3, KIAA0040, Krt4,
Tfap4, H1f8, Helq, Ap2a1, Ahsg, Sema7a, Adgrb3, Tkt, Rassf9, C15ORF26, Nr3c1, Crygs, Slc5a8, Cma1, Pttg1ip, Adam11, C5ORF46, Ston2, Trim9, Cep63, Pole3, Gpat3, Trpm3, Fibp, Usp50,
Tmem185b, Ostc, Prc1, C6ORF163, Cacna1c, Rhbdd2, Masp2, Dgka, Cyp51, Slc35e1, Itgal, Tnfsf14, Igf2bp1, TAS2R60, Tcl1, Pi4k2b, Slc30a10, Ano1, Tas1r3, Acsm5, Dynlt2b, Pla1a, Avil, Lrrc30, Greb1,
Ifit1bl2, Ovca2, Synpo, Slc16a8, FAM127A, Pex3, Ttc16, Chaf1a, Or8i2, Cdhr4, OR1L6, Sardh, Pabpc4, Fkbp9, Nodal, Rab3il1, Tmem53, Tifa, Ppargc1a, Gls, Ebp, Zfp560, Idh2, Wdpcp, Haus1,
Ampd3, Snx20, Ly6g6d, Dynlt5, Bambi, Ift70b, Rwdd3, Prpsap2, Tmf1, Ier3ip1, Ppp4r1, Adam28, Suv39h2, Cbx2, Rbbp6, Poc1b, Get4, Ppy, Sfswap, Loxl4, Il7, Immp2l, Cldn10, Nans, Guca1a,
Fbxo28, Pate2, LOC100129924, Trim31, Cdk5r1, Mpnd, Nfib, Asb1, Or10a2, Birc3, Sdc4, C2, Morn3, Styxl1, Ttpa, Rarres2, Onecut1, Serp1, Tspan7, Il36g, Atp2c1, Fpgs, Gstcd, Peli3, Chrna3,
ZNF205, Cryba2, Vcl, Amtn, Nrip2, Bhlhe23, Slc34a1, Rhoc, Cela1, Slc25a15, Capn9, Pkia, Trim50, Adgre5, Zfp263, Rtl3, Pkd2l2, Cyp2e1, Slc11a1, Telo2, Pdk4, Klf1, Zfhx3, P2rx6, Ddc,
Nfatc1, Myh13, Calr3, C20ORF141, Usp42, Glb1l, Dhrs13, Ap1s3, Ms4a7, Trnt1, Nup58, Pcbd1, Ckap2l, Nxnl2, Cd247, Slc39a2, Frrs1, Pcolce2, Paqr6, Acmsd, Marchf3, Kyat1, Fxyd4, Brix1, Pstpip1,
Anxa9, Rbl2, Neurl2, Mob3b, C16ORF78, Gpha2, Ctss, Lrrc20, Polr2b, Zscan10, Ufc1, Ptbp2, Impg2, Lpo, Gpx1, Lamp2, Tex11, Tcf7l1, Golgb1, Nanp, Sall4, Uqcrq, Lysmd3, Ddx3x, Tlr6,
Riok2, Cmpk2, Mefv, Slc25a34, Amdhd2, Pank2, Pik3r4, Ap4m1, Ift122, Zfp276, Trib3, Tomm20, Apool, Gtpbp10, Pknox1, Ebf3, Reep4, Sycp2, Sfr1, Slc15a5, Znrf4, Cpsf1, C1ORF234, Angptl6, Eif6,
Mmel1, Krt34, Palb2, Slc24a4, Srd5a2, Fbxo36, C16ORF52, Wdr25, Mapk6, Exosc1, Tktl1, Nckap5, Prrx2, Col4a5, Plce1, C14ORF39, Neu2, Tmem45a, Uqcrc2, Clca2, Nek3, Rgs9bp, TSSK1B, Tor1b, Ddx3y
